# intracellular accumulation of glycerol

Organism: Candida albicans SC5314
Source: Gene Ontology annotations
Aspect: biological process
Evidence codes: IMP mutant phenotype

The accumulation of glycerol within a cell, for example by increased glycerol biosynthesis combined with decreased permeability of the cell membrane to glycerol, in response to the detection of a hyperosmotic environment.

Genes annotated directly (1):
- HOG1 (mitogen-activated protein kinase): acts upstream of or within, IMP PMID:16151209

Identifier: GO:0006973
Parent terms: is a cellular homeostasis; part of cellular hyperosmotic response
